Organism: Macaca mulatta
Source: Gene Ontology annotations
Aspect: molecular function
Evidence codes: IBA biological aspect of ancestor; IEA electronic annotation

Genes annotated directly (1):
- CDKAL1 (CDK5 regulatory subunit associated protein 1 like 1): enables, IBA; IEA

GO term: tRNA (N(6)-L-threonylcarbamoyladenosine(37)-C(2))-methylthiotransferase activity
Catalysis of the reaction: N(6)-L-threonylcarbamoyladenosine(37) in tRNA + [sulfur carrier]-SH + AH2 + 2 S-adenosyl-L-methionine = 2-methylsulfanyl-N(6)-L-threonylcarbamoyladenosine(37) in tRNA + [sulfur carrier]-H + 5'-deoxyadenosine + L-methionine + A + S-adenosyl-L-homocysteine + 2 H+.
Identifier: GO:0035598
Synonyms: N6-threonylcarbomyladenosine methylthiotransferase activity; t6A methylthiotransferase activity
Parent terms: is a methylthiotransferase activity; is a catalytic activity, acting on a tRNA
